Organism: Homo sapiens
Source: ChEA3, GTEx co-expression library
Content: the 300 genes whose expression follows the factor's most closely across GTEx samples

Co-expressed genes (300):
PTCD3, ZNF772, ANKRD26, OSGEPL1, COA1, ORC3, LYRM7, ZNF253, UQCC1, ZNF594, LRP10, TIGD1, ZKSCAN8P1, LINC00471, SLC25A46, UQCC6, NDUFAF6, ARL14EP, ZSCAN30, BIVM, DENND5B, C17orf75, MAPDA, LINC00515, LRPPRC,
CCDC28B, CNOT7, TARS2, TMBIM1, ZBED8L, EPM2AIP1, SCOC-AS1, MAP3K7, ZNF527, ANO10, GTPBP10, METTL15, GEMIN2, MRPS31, FKBP3, ZNF41, INTS2, GUF1, PLP2, HDIP1, MAP10, RCHY1, TMCC1-DT, SEMA7A, ZNF302,
QRSL1, SLC9A7, CUL5, PRMT1, PARVB, MTF2, ZC3H8, PHF6, MPHOSPH9, ZNF721, UBFD1, C8orf44, ZNF529, CD22, ZRANB3, BCDIN3D-AS1, DPF3, PARP1, FAM110B, ZKSCAN2, TOGARAM1, IMMP1L, RTTN, THEM4, NARS2,
GPALPP1, RBM12B, COQ5, PPIL3, COX18, HERC1, OBI1, GFM2, SLC9A5, STX18-AS1, VDAC3, RAD54B, SUPV3L1, ZC3HC1, DTWD2, PARP2, MANSC1, RFX3-DT, C10orf88, FHOD1, LINC00996, BCAP31, NXPE3, DPP8, ACADM,
BTBD1, CCDC43, VN1R1, PKIA, ZNF181, NUP42, FAM227B, AGK, RANBP6, MRPL50, CAPS2, THNSL1, ZNF407-AS1, PPAT, NEU3, GIN1, LRRC40, ZIK1, NUDT6, GLMN, PCDH1, ZMYM4, ORMDL2, UNC45A, CBX5,
PTGR2, RTN4IP1, ZNF566, ASAH2B, MATR3, RNMT, ZNF680, PTCD2, TRMT1L, UCHL5, GCFC2, ELP3, GNB2, TRUB1, SP4, PSIP1, MTERF1, ATXN7L2, SNHG33, MRS2, ZNF197, SLF2, TEFM, PNPT1, CEBPZOS,
ITPKC, ABHD10, MS4A1, VDAC1, RAB5C, RPP14, ZNF132, MEF2C, UBE3A, ABHD5, RBM26, SLC10A3, MPI, MLH1, NUDT21, MNT, KIAA1586, PDE7A, YAF2, SENP8, FNDC5, P2RX6, TADA1, TBC1D10A, TUBGCP4,
COX15, ANP32E, SNX8, MISO1, WDR89, MTERF3, ATAD1, PAX5, TIGD7, ATXN10, TSLIG3B, HSF2, MPP7, ZC3H12C, CEP85, VBP1, DCUN1D2, LINC01684, TMEM143, B4GALT6, EEF1AKMT2, ZNF195, KBTBD8, POU2AF1, SLC8A3,
HSDL1, GOT2, SEMA6C, DNAJC16, MICU2, PFKM, ZGRF1, MTX2, ZNF175, PPP4R1, SLCO5A1, EARS2, STAM-DT, DCLRE1A, GSPT2, SPDYE3, GAPDH, PLA2G4C, ZYG11B, PPHLN1, ZNF569, ZNF790, CR2, VWA8, ZBTB25,
G3BP2, TRMT13, FIGNL1, RIPK1, HESX1, DIS3L, METRNL, MICALL1, FSD2, NUCKS1, CSTF3, SART3, LRRC1, UBE2T, THAP5, DNAAF10, RAB3D, RFXAP, SMIM8, HEBP2, FAM78B, PGBD4, LIPT1, POLR3G, WASF2,
TNKS, ZNF550, CWC15, GFM1, PHTF2, XTBD1, LRRC20, USP22, ZNF318, MIX23, MAMSTR, COQ3, FSD1L, PRPS1, TECTA, GRSF1, CBR4, NIPSNAP2, TTC33, CNOT4, PDCD2L, PTPRF, OPA1, COPS4, RWDD3,
ANKRD39, ZBTB7B, NNT, SLC25A12, RASGRP3, RBL1, TNFRSF13B, MEF2C-AS1, MRPS30, CFAP418, L2HGDH, B3GALT4, PPP3CB, TMEM161B-DT, CKAP5, BLTP3A, ZNF549, TAS2R20, TTC21B, RRM2B, LRRC39, POLR3A, NT5C1A, MRPS28, AGPAT5

Transcription factor: HMG20A (high mobility group 20A)
